Gene set: Choroid Diseases
Species: Homo sapiens
Database: Enrichr library DisGeNET
Set type: genes associated with a disease
Resource: https://www.disgenet.org

Genes (11):
- ELOVL4 (ELOVL fatty acid elongase 4)
- OAT (ornithine aminotransferase)
- MFRP (membrane frizzled-related protein)
- TMEM98 (transmembrane protein 98)
- PROM1 (prominin 1)
- PRPH2 (peripherin 2)
- CLCNKB (chloride voltage-gated channel Kb)
- TEAD1 (TEA domain transcription factor 1)
- ABCA4 (ATP binding cassette subfamily A member 4)
- CNGB3 (cyclic nucleotide gated channel subunit beta 3)
- PRSS56 (serine protease 56)
